Organism: Homo sapiens
Source: ChEA3 tissue library, all tissues
Content: genes co-expressed with the factor in samples of this tissue

Co-expressed genes (300):
ABHD17AP6 EXOC8 CLIP4 ZNF227 HSD17B1 SLC75A1 FAM117A MGAT2 NSUN5 COX5BP6 TPGS1 ZNF875 STK10 TAB1 POMGNT1 ABI3 TMED1 C21orf91 BTF3P8 PRPF31 RP11-399E6.2 AMD1 PSMA2P2 FBXO6 THNSL1
RP11-286H14.4 AC009474.2 IFI44 HIC1 RPS12P18 NIFK SCAMP2 GPR174 TXNRD2 RP11-464D20.2 FBXL15 AP5Z1 PIGY RPS2 TRBJ2-4 NIFKP3 LZTFL1 RPL14P3 TIGD7 ZNF142 PROM1 RP11-321A17.3 FCF1P2 RP5-1057J7.1 RPL31P3
OLFML2A RPS2P48 ATP5MC2P4 MRAP EMID1 LYL1 PTPRCAP ACOT1 RPS8P10 PABPC1P4 RHOG GOLGA8J BTF3P9 FCGRT RP11-307I14.2 FAM91A1 AC003989.4 DAPK1 RPL23AP17 RPS12P23 RPL23AP91 SLC71A2 GPSM3 PRKG2 RP11-438L7.3
AC008914.1 API5 ABHD17AP3 ADD1 CCT6B RP4-631H13.6 VWA8 RPL36AP21 RP11-137J7.3 SH3BP1 LRFN4 ZDHHC1 WRNIP1 PPP1R35 RP11-522B15.1 RPSAP3 IL6R IQGAP2 BACH1 AVP CD244 RP11-771F20.1 TDG ZNF672 OR2B11
LKAAEAR1 NME2P1 RPL27AP TPT1P9 RPSAP12 MBNL1 BRAT1 EEF1A1P14 CD164 RPL10P14 SACM1L BTBD2 NQO2 ST13P19 RPS20P21 RPSAP74 PARVG RPSAP9 RP11-118H4.1 VAMP1 AC022210.2 ARHGAP9 PGBD4P1 LCP2 RESF1
SPI1 ABTB3 TMIGD2 APOBR EIF2D RASSF5 RPSAP19 RPL23AP77 SIRT7 RP11-134G8.6 WAS MRPS2 PPP4R2 TBC1D17 ZNF444 RPL23AP96 ICAM3 STX18 RP11-170M17.2 HOXB1 STAG3L1 NACAP8 NKRF TAF4 CYFIP2
ZNF235 RP11-324J13.1 ARHGAP4 C11orf21 LGALS9 FAM89B AC037459.4 TIPE2 RP11-983G14.3 FLOT2 UNC13D CYTH1 F8A2 RPL36AP15 RPL29P19 SLC71A3P LSP1 ARHGAP45 TSPO THEMIS2 PRX LPCAT2 STAT5B RPS2P46 AMPD2
SLFN13 VSIR SLC39A4 MAP3K11 TAGAP NDUFB2 RPL23AP46 ARRB2 SCAND1 VEGFB DOK3 UBALD1 MICAL1 NPM1P12 MYO1F UPK3BL1 ARL6IP4 LEMD2 PLEKHO2 RP11-364L4.1 FMNL1 DENND1C RP11-388B24.4 RPS2P28 RASSF3
TBXAS1 AC010468.1 LAPTM5 NPM1P34 ADAM8 SELPLG ESRRA NFAM1 DPEP2 ST13P15 NPM1P26 RNF166 MOB3A HLA-A PLCB2 H2AX ABTB1 PDE6B ZFP36L2 GRK2 ZNF75D RP11-16L9.1 PFKL LMO2 UCN
TCIRG1 CSF2RB ERCC2 RP11-119F7.3 C11orf68 RP11-6B6.3 C10orf55 RNF31 AMY1A ITGAX NAPA OSCAR FGD3 LRRC25 LILRB3 MMP25 EFHD2 C5AR1 NCF4 ABRAXAS2 ABHD17A PRR14 BST1 RP11-592N21.1 RP11-57C19.2
YDJC GMIP ACTBP8 CTC-451P13.1 CD300LB GRK6 RP11-744K17.3 ANGPT1 PYURF SIGLEC9 RIN3 RPS6KA1 CD53 APBB1IP PPM1M JAK2 AMY1B NCF1B ATG16L2 ZNF747 RPL7P44 NCF1 CORO1A R3HDM4 LYN
HCK FPR1 RPL23AP15 SCAF11 RPL7AP66 PNRC1 IPO8 MAP1S CYTH4 CYBA OSBPL5 CTD-2270N23.1 SUN2 RPL13AP23 UCHL5 CEACAM3 ZNF784 WIPF1 EVI2B NFE2 ARHGAP30 PILRA HLA-B RPIA PIK3CD

Transcription factor: SNAI3 (snail family transcriptional repressor 3)
